GO term: leukotriene-A4 hydrolase activity
Species: Candidozyma auris
Database: Gene Ontology annotations
Description: Catalysis of the reaction: H2O + leukotriene A(4) = leukotriene B(4).
Identifier: GO:0004463
Parent terms: is a ether hydrolase activity
Aspect: molecular function
Evidence codes: IEA electronic annotation

Genes annotated directly (1):
- CJI97_000604: enables, IEA
